Organism: Homo sapiens
Source: PanelApp Australia gene panels (green: diagnostic grade; amber: borderline; red: low evidence) (part 4 of 4)

Genes on the panel, continued:
- RPL9: amber, (monoallelic; Diamond Blackfan anaemia) PMID:29114930 PMID:20116044
- RPS10: green, (monoallelic; Diamond-Blackfan anaemia 9, MIM# 613308) PMID:20116044 PMID:23718193
- RPS15A: red, (monoallelic; Diamond-Blackfan anemia 20, MIM# 618313)
- RPS17: green, (monoallelic; Diamond-Blackfan anaemia 4, MIM#	612527; MONDO:0012924) PMID:17647292 PMID:19061985
- RPS19: green, (monoallelic; Diamond-Blackfan anemia 1, MIM# 105650; MONDO:0007110) PMID:9988267 PMID:10590074
- RPS20: amber, (monoallelic; Diamond Blackfan anaemia) PMID:32790018
- RPS24: green, (monoallelic; Diamond-blackfan anemia 3, MIM# 610629; MONDO:0012529) PMID:17186470 PMID:23812780
- RPS26: green, (monoallelic; Diamond-Blackfan anemia 10, MIM# 613309; MONDO:0013217) PMID:20116044 PMID:23812780
- RPS27: red, (monoallelic; Diamond-Blackfan anemia 17, MIM# 617409) PMID:25424902
- RPS28: green, (monoallelic; Diamond Blackfan anaemia 15 with mandibulofacial dysostosis, MIM# 606164) PMID:40135709
- RPS29: amber, (monoallelic; Diamond-Blackfan anemia 13, MIM# 615909) PMID:24829207
- RPS7: green, (monoallelic; Diamond-Blackfan anemia 8, MIM# 612563; MONDO:0012939) PMID:19061985 PMID:23718193
- RPSA: green, (monoallelic; Asplenia, isolated congenital, MIM# 271400) PMID:23579497
- RTEL1: green, (both monoallelic and biallelic; Dyskeratosis congenita, MIM# 615190; Pulmonary fibrosis and/or bone marrow failure, telomere-related, 3, MIM# 616373) PMID:23453664 PMID:23329068; (both monoallelic and biallelic; Dyskeratosis congenita, autosomal dominant 4 MIM# 615190; Dyskeratosis congenita, autosomal recessive 5 MIM# 615190) PMID:20301779 PMID:23329068; (unknown)
- RUNX1: green, (monoallelic; Platelet disorder, familial, with associated myeloid malignancy, MIM# 601399) PMID:10508512 PMID:11830488
- SAMD9 (sterile alpha motif domain containing 9): green, (monoallelic; MIRAGE syndrome, MIM#617053) PMID:27182967; (monoallelic; MIRAGE syndrome, MIM# 617053) PMID:31620126
- SAMD9L: green, (monoallelic; Ataxia-pancytopenia syndrome, MIM#	159550) PMID:27259050 PMID:30923096
- SAMHD1: green, (unknown); (biallelic; Aicardi-Goutieres syndrome 5, MIM#	612952)
- SASH3: green, (x-linked; Immunodeficiency 102, MIM# 301082) PMID:33876203
- SAT1: green, (x-linked; Systemic lupus erythematosus, MONDO:0007915, SAT1-related) PMID:25977808
- SBDS: green, (biallelic; Shwachman-Diamond syndrome, MIM# 260400)
- SCGN: amber, (biallelic; ulcerative colitis, MONDO:0005101) PMID:31663849
- SEC23B: green, (biallelic; Dyserythropoietic anemia, congenital, type II , MIM#224100) PMID:19561605 PMID:19621418
- SEC61A1: green, (monoallelic; Hyperuricemic nephropathy, familial juvenile, 4, MIM#	617056; Immunodeficiency, common variable, 15, MIM#	620670) PMID:27392076 PMID:28782633; (monoallelic; Hyperuricemic nephropathy, familial juvenile, 4, MIM# 617056; Neutropenia, severe congenital, 11, autosomal dominant, MIM# 620674) PMID:27392076 PMID:32325141
- SEMA3E: red, (monoallelic; CHARGE syndrome, MIM# 214800) PMID:15235037 PMID:28634005
- SENP7: green, (biallelic; Arthrogryposis multiplex congenita, MONDO:0015168, SENP7-related) PMID:38972567
- SEPTIN6: amber, (x-linked; Inborn error of immunity, MONDO:0003778, SEPTIN6-related) PMID:42088107 PMID:34677878
- SERPINA1: green, (biallelic; Emphysema-cirrhosis, due to AAT deficiency, MIM#	613490) PMID:33516773
- SERPINA3: amber, (monoallelic; Pustular psoriasis, MONDO:0022205) PMID:36828876 PMID:33961311
- SERPING1: green, (both monoallelic and biallelic; Angioedema, hereditary, 1 and 2, MIM# 106100); (unknown)
- SGPL1: green, (biallelic; Sphingosine Phosphate Lyase Insufficiency Syndrome; RENI syndrome (MIM#617575)) PMID:33074640
- SH2B3: green, (biallelic; Predisposition to haematological malignancies; Myeloproliferation and multi-organ autoimmunity); (both monoallelic and biallelic; Predisposition to haematological malignancies; Myeloproliferation and multi-organ autoimmunity) PMID:37206266 PMID:23908464
- SH2D1A: green, (x-linked; Host response to EBV infection; Lymphoproliferative syndrome, X-linked, 1	308240) PMID:9771704; (unknown)
- SH3BP2 (SH3 domain binding protein 2): green, (monoallelic; Cherubism, MIM# 118400) PMID:26152156 PMID:25705883
- SH3KBP1: amber, (x-linked; Immunodeficiency 61, MIM#	300310) PMID:29636373 PMID:21708930
- SHARPIN: green, (biallelic; Autoinflammation with episodic fever and immune dysregulation, MIM# 620795)
- SIRT1: red, (monoallelic; autoimmune disease, MONDO:0007179, SIRT1-related) PMID:23473037
- SIT1: red, (biallelic; Inborn error of immunity, MONDO:0003778, SIT1-related)
- SKAP2: red, (monoallelic; Inborn error of immunity, MONDO:0003778) PMID:40771593 PMID:34172489
- SKIC2: green, (biallelic; Trichohepatoenteric syndrome 2, MIM#614602) PMID:22444670; (unknown); (biallelic; Trichohepatoenteric syndrome 2, MIM#	614602; Respiratory infections) PMID:22444670
- SKIC3 (SKI3 subunit of superkiller complex): green, (biallelic; Trichohepatoenteric syndrome 1, MIM#222470; Colitis) PMID:29334452 PMID:27302973; (biallelic; Trichohepatoenteric syndrome 1, MIM#	222470; Respiratory infections) PMID:21120949 PMID:20176027; (unknown)
- SLC19A1 (solute carrier family 19 member 1): amber, (biallelic; Combined immunodeficiency, SLC19A1-related MONDO:0015131)
- SLC19A2: green, (biallelic; Thiamine-responsive megaloblastic anemia syndrome, MIM# 249270) PMID:10391221 PMID:10978358
- SLC25A38: green, (biallelic; Anemia, sideroblastic, 2, pyridoxine-refractory, MIM# 205950) PMID:19412178
- SLC29A3: green, (biallelic; Histiocytosis-lymphadenopathy plus syndrome, MIM# 602782) PMID:18940313 PMID:19336477
- SLC30A7: red, (biallelic; Ziegler-Huang syndrome, MIM# 620501) PMID:36821639
- SLC35C1: green, (biallelic; Congenital disorder of glycosylation, type IIc, MIM# 266265, MONDO:0009953) PMID:11326279 PMID:12116250
- SLC37A4: green, (biallelic; Glycogen storage disease Ib, MIM# 232220) PMID:31788408 PMID:31536830; (biallelic; Glycogen storage disease Ib, MIM# 232220); (unknown)
- SLC39A7: green, (biallelic; Agammaglobulinaemia 9, autosomal recessive, MIM# 619693; Antibody deficiency) PMID:30718914
- SLC46A1: green, (biallelic; Folate malabsorption, hereditary MIM# 229050; Decreased Ig levels) PMID:20301716
- SLC7A7: green, (biallelic; Lysinuric protein intolerance, MIM#	222700; Hyper-inflammatory response of macrophages)
- SLC9A3 (solute carrier family 9 member A3): amber, (biallelic; Diarrhoea 8, secretory sodium, congenital 616868; Very Early Onset Inflammatory Bowel Disease) PMID:26358773 PMID:33346580
- SLCO2A1: green, (biallelic; Inflammatory bowel disease, MONDO:0005265, SLCO2A1-related; Enteropathy)
- SLX4: green, (biallelic; Fanconi anemia, complementation group P, MIM# 613951) PMID:21240275 PMID:21240277
- SMARCAL1: green, (biallelic; Schimke immunoosseous dysplasia, MIM# 242900) PMID:11799392 PMID:17089404; (biallelic; Schimke immune-osseous dysplasia MIM# 242900; T cell deficiency) PMID:20301550 PMID:17089404
- SMARCD2: green, (biallelic; Specific granule deficiency 2, MIM#	617475; Neutropaenia) PMID:28369036 PMID:28369034
- SNORA31: green, (monoallelic; {Encephalopathy, acute, infection-induced (herpes-specific), susceptibility to, 1}, MIM#	619396) PMID:31806906; (monoallelic; encephalitis, acute, infection-induced, susceptibility to MONDO:0800174) PMID:31806906
- SNX10: green, (biallelic; Osteopetrosis, autosomal recessive 8 MIM#615085) PMID:22499339 PMID:23123320
- SOCS1: green, (monoallelic; Autoinflammatory syndrome, familial, with or without immunodeficiency, MIM# 619375; Early-onset autoimmunity) PMID:33087723 PMID:35976468; (monoallelic; Autoinflammatory syndrome, familial, with or without immunodeficiency, MIM# 619375; Common variable immunodeficiency) PMID:32499645 PMID:10490099; (monoallelic; Autoinflammatory syndrome, familial, with or without immunodeficiency, MIM# 619375; Enteropathy)
- SP110: green, (biallelic; Hepatic veno-occlusive disease with immunodeficiency MIM#235550; Hepatic veno-occlusive disease) PMID:20301448 PMID:31721003; (unknown)
- SPI1: green, (monoallelic; Agammaglobulinaemia 10, autosomal dominant, MIM# 619707) PMID:33951726
- SPINK5: green, (biallelic; Netherton syndrome MIM# 256500; Low switched and non-switched B cells) PMID:33534181 PMID:20657595
- SPPL2A: green, (biallelic; Immunodeficiency 86, mycobacteriosis MIM#619549) PMID:30127434 PMID:37931111
- SRP19: amber, (biallelic; Neutropenia, MONDO:0001475, SRP19-related)
- SRP54: green, (monoallelic; Syndromic neutropenia with Shwachman-Diamond-like features) PMID:28972538; (monoallelic; Neutropenia, severe congenital, 8, autosomal dominant, MIM#	618752) PMID:29914977 PMID:28972538
- SRP68: amber, (biallelic; Neutropenia, severe congenital, 10, autosomal recessive, MIM# 	620534) PMID:32273475
- SRP72: amber, (monoallelic; Bone marrow failure syndrome 1, MIM# 614675) PMID:22541560 PMID:31254415
- SRPRA (SRP receptor subunit alpha): amber, (monoallelic; Schwachman-Diamond syndrome MONDO:0009833, SRPA-related)
- ST6GALNAC1: red, (biallelic; Inflammatory bowel disease, MONDO:0005265, ST6GALNAC1-related) PMID:35303419
- STAT1: green, (unknown); (biallelic; Immunodeficiency 31B, mycobacterial and viral infections, autosomal recessive, MIM# 613796) PMID:12590259 PMID:16585605
- STAT2: green, (biallelic; Susceptibility to viral disease); (unknown); (biallelic; Autoinflammatory disorder) PMID:31836668 PMID:32092142
- STAT3: green, (monoallelic; Autoimmune disease, multisystem, infantile-onset, 1	MIM#615952; STAT3-related early-onset multisystem autoimmune disease MONDO:0014414) PMID:36228738; (unknown); (monoallelic; Hyper-IgE recurrent infection syndrome MIM# 147060; Autoimmune disease, multisystem, infantile-onset, 1 MIM# 615952) PMID:17881745 PMID:14566054; (monoallelic; Autoimmune disease, multisystem, infantile-onset, 1 MIM# 615952; Lymphoproliferation) PMID:25349174 PMID:25038750
- STAT4: green, (monoallelic; Disabling pansclerotic morphea of childhood MIM#620443)
- STAT5B: green, (both monoallelic and biallelic; Growth hormone insensitivity with immunodeficiency, MIM# 245590) PMID:29844444
- STAT6 (signal transducer and activator of transcription 6): green, (monoallelic; Hyper-IgE syndrome 6, autosomal dominant, with atopy and allergies, MIM# 620532) PMID:36758835; (monoallelic; hyper-IgE syndrome MONDO:0018037) PMID:36884218 PMID:36758835
- STIM1: green, (biallelic; Immunodeficiency 10, MIM# 612783) PMID:31448844
- STING1 (stimulator of interferon response cGAMP interactor 1): green, (unknown); (both monoallelic and biallelic; STING-associated vasculopathy, infantile-onset, MIM#	615934) PMID:25401470 PMID:25029335
- STK4: green, (biallelic; T-cell immunodeficiency, recurrent infections, autoimmunity, and cardiac malformations MIM# 614868; CD4/CD8 lymphopaenia) PMID:22294732 PMID:26117625
- STN1: green, (biallelic; Cerebroretinal microangiopathy with calcification and cysts 2, MIM#617341) PMID:27432940 PMID:32627942
- STX11: green, (biallelic; Haemophagocytic lymphohistiocytosis, familial, 4 , MIM#603552) PMID:15703195 PMID:16278825
- STXBP2: green, (biallelic; Haemophagocytic lymphohistiocytosis, familial, 5, with or without microvillus inclusion disease MIM#613101) PMID:19804848 PMID:25564401; (unknown)
- STXBP3: green, (biallelic; Inborn error of immunity, MONDO:0003778, STXBP3-related) PMID:33891011
- SYK: green, (monoallelic; immunodeficiency 82 with systemic inflammation	MONDO:0030308) PMID:33782605; (monoallelic; Immunodeficiency-82 with systemic inflammation (IMD82) , MIM#619381) PMID:33782605
- TAFAZZIN (tafazzin, phospholipid-lysophospholipid transacylase): green, (x-linked; Barth syndrome, MIM# 302060)
- TAOK2: red, (biallelic; Inborn error of immunity, MONDO:0003778, TAOK2-related) PMID:28385331
- TAP1 (transporter 1, ATP binding cassette subfamily B member): green, (biallelic; Bare lymphocyte syndrome, type I MIM#604571; Low CD8) PMID:28161407 PMID:10074494
- TAP2: green, (biallelic; MHC class I deficiency 2, MIM#	620813; Bare lymphocyte syndrome, type I, due to TAP2 deficiency MIM# 604571) PMID:7517574 PMID:9232449
- TAPBP: amber, (biallelic; Bare lymphocyte syndrome, type I, MIM# 604571; MHC class I deficiency 3, MIM# 620814) PMID:38866210 PMID:12149238
- TBCE: green, (biallelic; Hypoparathyroidism-retardation-dysmorphism syndrome, MIM# 241410)
- TBK1: green, (both monoallelic and biallelic; Hereditary predisposition to infections, MONDO:0015979, TBK1-related) PMID:34363755 PMID:22851595; (biallelic; Autoinflammation with arthritis and vasculitis, MIM# 620880); (monoallelic; Hereditary predisposition to infections, MONDO:0015979, TBK1-related) PMID:22851595
- TBX1: green, (monoallelic; DiGeorge syndrome MIM# 188400; Velocardiofacial syndrome MIM# 192430) PMID:20301696 PMID:31830774
- TBX21: amber, (biallelic; Immunodeficiency 88, MIM# 619630; Susceptibility to mycobacterial disease)
- TBXAS1: green, (biallelic; Ghosal hematodiaphyseal syndrome, MIM#231095)
- TCF3: green, (both monoallelic and biallelic; Agammaglobulinaemia 8, autosomal dominant, MIM# 616941; Agammaglobulinaemia 8B, autosomal recessive, MIM# 619824) PMID:24216514 PMID:28532655
- TCIRG1: green, (biallelic; Osteopetrosis, autosomal recessive 1 MIM#259700) PMID:10888887 PMID:31938717; (monoallelic; severe congenital neutropenia, MONDO:0018542) PMID:24753205 PMID:35573728
- TCN2 (transcobalamin 2): green, (biallelic; Transcobalamin II deficiency, MIM#275350); (biallelic; Transcobalamin II deficiency MIM# 275350; Decreased Ig levels) PMID:32841161 PMID:33023511
- TERC: green, (monoallelic; Dyskeratosis congenita, autosomal dominant 1, MIM# 127550; Pulmonary fibrosis and/or bone marrow failure syndrome, telomere-related, 2, MIM# 614743) | amber, (monoallelic; Dyskeratosis congenita, autosomal dominant 1, MIM# 127550)
- TERT: green, (both monoallelic and biallelic; Dyskeratosis congenita, MIM# 613989; Pulmonary fibrosis and/or bone marrow failure, telomere-related, 1, MIM# 614742) PMID:16247010 PMID:15814878 | amber, (both monoallelic and biallelic; {Dyskeratosis congenita, autosomal dominant 2}, MIM# 613989; {Dyskeratosis congenita, autosomal recessive 4}, MIM# 613989)
- TET2: green, (biallelic; Immune dysregulation; Lymphoma) PMID:32518946
- TFRC: green, (biallelic; Immunodeficiency 46, MIM#	616740; TFRC-related combined immunodeficiency MONDO:0014760) PMID:26642240 PMID:32851577
- TGFB1: amber, (biallelic; Inflammatory bowel disease, immunodeficiency, and encephalopathy, MIM# 618213) PMID:29483653; (biallelic; Inflammatory bowel disease, immunodeficiency, and encephalopathy MIM#	618213) PMID:29483653
- TGFBR1: green, (unknown); (monoallelic; Loeys-Dietz syndrome 1 MIM#609192) PMID:24333532 PMID:23884466
- TGFBR2: green, (unknown); (monoallelic; Loeys-Dietz syndrome 2 MIM#610168) PMID:24333532 PMID:23884466
- THBD: red, (monoallelic; {Hemolytic uremic syndrome, atypical, susceptibility to, 6}, MIM# 612926) PMID:29500241 PMID:19625716
- THPO: green, (biallelic; Amegakaryocytic thrombocytopenia, congenital, 2, MIM# 620481) PMID:24085763 PMID:28559357
- THRA: amber, (monoallelic; Hypothyroidism, congenital, nongoitrous, 6, MIM# 614450)
- TICAM1: green, (unknown); (both monoallelic and biallelic; {Encephalopathy, acute, infection-induced (herpes-specific), susceptibility to, 6}, MIM# 614850) PMID:22105173 PMID:26513235
- TINF2: green, (monoallelic; Dyskeratosis congenita, autosomal dominant 3, MIM# 613990; Revesz syndrome, MIM# 268130) PMID:18669893 PMID:21199492 | amber, (monoallelic; Dyskeratosis congenita, autosomal dominant 3, MIM# 613990; Revesz syndrome, MIM# 268130)
- TIRAP: red, (biallelic; Staphylococcal disease during childhood) PMID:28235196
- TKFC: red, (biallelic; Inborn error of immunity, MONDO:0003778, TKFC-related) PMID:38697782
- TLR1: red, (biallelic; Inflammatory bowel disease 32, MIM# 621601) PMID:42048460
- TLR3: green, (both monoallelic and biallelic; {Immunodeficiency 83, susceptibility to viral infections}, MIM# 613002) PMID:17872438 PMID:25339207; (unknown)
- TLR4: red, (biallelic; Inflammatory bowel disease MONDO:0005265) PMID:32042729 PMID:31442584
- TLR7: green, (x-linked; Immunodeficiency 74, COVID19-related, X-linked, MIM# 301051) PMID:32706371; (x-linked; Immunodeficiency 74, COVID-19-related, X-linked MONDO:0026767) PMID:32706371 PMID:35708626; (x-linked; Systemic lupus erythematosus 17, MIM#	301080) PMID:35477763
- TLR8: green, (x-linked; Immunodeficiency 98 with autoinflammation, X-linked, MIM# 301078) PMID:33512449; (x-linked; Autoinflammatory syndrome MONDO:0019751, TLR8-associated) PMID:34981838 PMID:33512449; (x-linked; Immunodeficiency 98 with autoinflammation, X-linked, MIM# 301078) PMID:33512449 PMID:34981838
- TMC6: green, (unknown)
- TMC8: green, (biallelic; Epidermodysplasia verruciformis 2, MIM# 618231) PMID:34459021 PMID:28646613; (unknown)
- TMEFF1: green, (biallelic; Hereditary susceptibility to infections, MONDO:0015979, TMEFF1-related; HSV encephalitis)
- TNFAIP3: green, (monoallelic; Inflammatory bowel disease; Crohn's disease) PMID:34030699 PMID:33446651; (monoallelic; Autoinflammatory syndrome, familial, Behcet-like, MIM# 616744) PMID:26642243
- TNFRSF11A: green, (biallelic; Osteopetrosis, autosomal recessive 7 MIM#612301) PMID:18606301 PMID:32048120
- TNFRSF13B: green, (other; Immunodeficiency, common variable, 2, MIM# 240500) PMID:17392798 PMID:16007086
- TNFRSF13C: amber, (biallelic; Immunodeficiency, common variable, 4, MIM# 613494) PMID:19666484 PMID:26613719
- TNFRSF1A: green, (monoallelic; Periodic fever, familial, MIM# 142680) PMID:10199409
- TNFRSF4: red, (biallelic; Immunodeficiency 16, MIM# 615593) PMID:23897980; (biallelic; Immunodeficiency 16, MIM#	615593) PMID:23897980
- TNFRSF9: green, (biallelic; Immunodeficiency 109 with lymphoproliferation, MIM# 620282); (biallelic; Immunodeficiency 109 with lymphoproliferation, MIM# 620282; EBV lymphoproliferation) PMID:30872117
- TNFSF11: green, (biallelic; Osteopetrosis, autosomal recessive 2 MIM#259710) PMID:17632511 PMID:32048120
- TNFSF12: red, (monoallelic; Inborn error of immunity, MONDO:0003778, TNFSF12-related) PMID:23493554 PMID:32048120
- TNFSF13: red, (biallelic; Hypogammaglobulinaemia, MONDO:0015977, TNSF13-related)
- TNFSF9: red, (biallelic; Hereditary susceptibility to infections, MONDO:0015979, TNFSF9-related) PMID:35657354
- TNK2: amber, (both monoallelic and biallelic; late onset infantile epilepsy; Mayer-Rokitansky-K ster-Hauser syndrome) PMID:27977884 PMID:23686771
- TOM1: amber, (monoallelic; Immunodeficiency 85 and autoimmunity MIM#619510) PMID:31263572 PMID:40936361; (monoallelic; Immunodeficiency 85 and autoimmunity, MIM#	619510) PMID:31263572
- TOP2B (DNA topoisomerase II beta): green, (monoallelic; B-cell immunodeficiency, distal limb anomalies, and urogenital malformations, MIM# 609296; Antibody deficiency) PMID:31409799
- TP53: amber, (monoallelic; Bone marrow failure syndrome 5, MIM#	618165) PMID:30146126 PMID:24013501
- TP63: green, (monoallelic; TP63-related ectodermal dysplasia spectrum with limb and orofacial malformations, MONDO:1040001)
- TPP1: red, (biallelic; Hoyeraal-Hreidarsson syndrome) PMID:25233904
- TPP2: green, (biallelic; Immunodeficiency 78 with autoimmunity and developmental delay, MIM# 619220) PMID:25525876 PMID:25414442
- TRAC: green, (biallelic; Immunodeficiency 7, TCR-alpha/beta deficient, MIM#615387; TCR-alpha-beta-positive T-cell deficiency, MONDO:0014160) PMID:21206088 PMID:41103553
- TRAF3: green, (monoallelic; Immunodeficiency 132B, MIM# 621096) | red, (monoallelic; {?Encephalopathy, acute, infection-induced (herpes-specific), susceptibility to, 5}, MIM# 614849) PMID:20832341
- TRAF3IP2: green, (biallelic; Candidiasis, familial, 8, MIM# 615527) PMID:24120361 PMID:31292894; (biallelic; Candidiasis, familial, 8, MIM# 615527) PMID:34289170 PMID:33825088
- TREX1: green, (both monoallelic and biallelic; {Systemic lupus erythematosus, susceptibility to}	152700; Aicardi-Goutieres syndrome 1, dominant and recessive	225750); (unknown)
- TRIM22: green, (biallelic; Inflammatory bowel disease) PMID:26836588
- TRIM69: red, (both monoallelic and biallelic; Susceptibility to herpes simplex encephalitis) PMID:22105173
- TRNT1: green, (unknown); (biallelic; Sideroblastic anaemia with B-cell immunodeficiency, periodic fevers, and developmental delay, MIM# 616084) PMID:25193871 PMID:23553769
- TSR2: red, (x-linked; Diamond-Blackfan anemia 14 with mandibulofacial dysostosis, MIM# 300946) PMID:24942156
- TTC7A: green, (biallelic; Gastrointestinal defects and immunodeficiency syndrome, 243150) PMID:30553809 PMID:28936210; (biallelic; Gastrointestinal defects and immunodeficiency syndrome, 243150; Very Early Onset Inflammatory Bowel Disease (VEOIBD)) PMID:30553809 PMID:28936210
- TYK2: green, (biallelic; Immunodeficiency 35, MIM# 611521) PMID:17088085 PMID:17521577
- TYMS: amber, (monoallelic; Dyskeratosis congenita, digenic, MIM#620040) PMID:35931051
- UBA1: green, (other; Autoinflammatory disease, adult onset; VEXAS syndrome (vacuoles, E1 enzyme, X-linked, autoinflammatory, somatic), MIM#301054) PMID:33108101
- UBE2T: green, (biallelic; Fanconi anemia, complementation group T, MIM#	616435) PMID:26046368
- UNC119: red, (monoallelic; ?Immunodeficiency 13 MIM#615518) PMID:22184408
- UNC13D: green, (biallelic; Haemophagocytic lymphohistiocytosis, familial, 3 MIM#608898) PMID:14622600 PMID:16825436
- UNC93B1: green, (both monoallelic and biallelic; Autoinflammatory syndrome, MONDO:0019751, UNC93B1-related) | amber, (biallelic; Encephalopathy, acute, infection-induced (herpes-specific), susceptibility to, 1) PMID:16973841 PMID:29768176
- UNG: green, (unknown)
- USB1: green, (biallelic; Poikiloderma with neutropaenia, MIM# 604173; MONDO:0011405) PMID:25044170 PMID:27612988; (biallelic; Poikiloderma with neutropaenia, MIM# 604173; MONDO:0011405) PMID:20004881 PMID:20503306
- USP18: green, (biallelic; Pseudo-TORCH syndrome 2, MIM#	617397) PMID:31940699 PMID:27325888
- VPS13B: green, (biallelic; Cohen syndrome, MIM# 216550)
- VPS45: green, (biallelic; Neutropenia, severe congenital, 5, autosomal recessive, MIM#615285) PMID:23599270 PMID:23738510; (biallelic; Neutropaenia, severe congenital, 5, autosomal recessive, MIM# 615285) PMID:23738510 PMID:23599270
- WAS: green, (x-linked; Neutropaenia, severe congenital, X-linked, MIM# 300299) PMID:11242115 PMID:16804117; (x-linked; Neutropaenia, severe congenital, X-linked MIM# 300299; Wiskott-Aldrich syndrome MIM# 301000) PMID:11242115 PMID:19006568; (unknown); (x-linked; Wiskott-Aldrich syndrome, MIM# 301000; Thrombocytopenia, X-linked, MIM# 313900)
- WDR1: green, (biallelic; Periodic fever, immunodeficiency, and thrombocytopenia syndrome, MIM#150550) PMID:27557945 PMID:29751004; (biallelic; Periodic fever, immunodeficiency, and thrombocytopenia syndrome, MIM#150550; Neutropaenia) PMID:27994071 PMID:27557945
- WIPF1: green, (biallelic; Wiskott-Aldrich syndrome 2 MIM# 614493; Reduced T cells) PMID:22231303 PMID:27742395; (biallelic; Wiskott-Aldrich syndrome 2, MIM#	614493) PMID:27742395 PMID:11869681 | amber, (biallelic; Wiskott-Aldrich syndrome 2, MIM# 614493) PMID:17312144 PMID:17890224
- WRAP53 (WD repeat containing antisense to TP53): green, (biallelic; Dyskeratosis congenita, autosomal recessive 3, MIM# 613988) PMID:21205863 PMID:32303682
- XIAP (X-linked inhibitor of apoptosis): green, (x-linked; Lymphoproliferative syndrome, X-linked, 2, MIM# 300635) PMID:22228567 PMID:25943627; (x-linked; Lymphoproliferative syndrome, X-linked, 2	300635; Host response to EBV) PMID:17080092; (x-linked; X-linked lymphoproliferative syndrome 2; inflammatory bowel disease) PMID:25666262 PMID:17080092
- XRCC2: green, (biallelic; Fanconi anaemia, complementation group U, MIM# 617247) PMID:27208205 PMID:22232082
- ZAP70: green, (biallelic; Immunodeficiency 48, MIM# 269840; Autoimmune disease, multisystem, infantile-onset, 2, MIM# 617006) PMID:8124727 PMID:8202712; (biallelic; Autoimmune disease, multisystem, infantile-onset, 2 MIM#617006) PMID:26783323 PMID:32431715 | amber, (biallelic; Autoimmune disease, multisystem, infantile-onset, 2; inflammatory colitis) PMID:26783323 PMID:32819795
- ZBTB24: green, (biallelic; Immunodeficiency-centromeric instability-facial anomalies syndrome 2 MIM# 614069; Facial dysmorphic features) PMID:21596365 PMID:21906047
- ZBTB7B: amber, (monoallelic; Inborn error of immunity, MONDO:0003778, ZBTB7B-related)
- ZCCHC8: green, (monoallelic; Pulmonary fibrosis and/or bone marrow failure, telomere-related MONDO:0000148) PMID:31488579 PMID:38375433
- ZNF334: red, (monoallelic; Familial cold autoinflammatory syndrome, MONDO:0018768, ZNF334-related)
- ZNF341: green, (biallelic; Hyper-IgE recurrent infection syndrome 3, autosomal recessive, MIM#	618282; Mild facial dysmorphism) PMID:29907691 PMID:29907690
- ZNFX1: green, (biallelic; Immunodeficiency 91 and hyperinflammation, MIM# 619644) PMID:33872655; (biallelic; immunodeficiency 91 and hyperinflammation MONDO:0030491) PMID:33872655

Panel: Immunological disorders_SuperPanel
Parent terms: is a Immunological disorders
